Gene list: PRTN3
Species: Homo sapiens
Database: Harmonizome dataset Pathway Commons Protein-Protein Interactions
Description: proteinase 3.  (NCBI Entrez Gene Database, 5657)
Link: http://www.ncbi.nlm.nih.gov/gene/5657
Set type: interacting protein
Association: protein-protein associations from low-throughput or high-throughput protein-protein interaction data
Measurement: association by data aggregation

Genes (95):
DLST, H2AC13, ATP5F1B, VDAC1, STAT2, IGLC2, STAT1, PIP, GBA1, ITGAM, DEFA3, H2BC14, SERPINB1, IL32, PFN1, YWHAG, IGLC1, AZU1, IGLC6, SMAD3, LTF, F2R, TNF, YWHAB, KPNA3,
H2BC13, ALPP, H2AC4, DEFA4, H2AJ, CYP19A1, APOD, SLC25A6, CAMP, A2M, HSPD1, H2AC25, H2AC6, IGHA1, SCARB2, STS, DMBT1, HSPA5, SLC25A5, ELN, CBX3, F2RL1, KPNA4, H2AC19, CAPN6,
DEFA1, GUSB, SERPINB13, GAPDH, ARL8B, IL1B, ATP5F1A, DDOST, GLB1, YWHAE, H2BC7, KPNB1, LYZ, ATP6V0D1, SERPINA1, YWHAZ, ATP6V1A, H2AC20, ATP6V1B2, H2BC18, H2BC9, H2BC15, CKB, IGKC, IGHG2,
YWHAQ, CTSG, TPP1, H2AC14, MAOA, RELA, ASAH1, ELANE, CKMT1A, H4C6, H2AC12, ACTB, ITGB2, IGHG1, CYP11A1, H2AC7, H2BC12, MPO, ANXA1, H2BC5
